Organism: Homo sapiens
Source: Harmonizome dataset HMDB Metabolites of Enzymes
Set type: metabolite
Association: protein-metabolite associations by manual literature curation
Measurement: association by literature curation

Genes (57):
- ABCA7 (ATP binding cassette subfamily A member 7)
- ACER1 (alkaline ceramidase 1)
- ACER2 (alkaline ceramidase 2)
- ASAH1 (N-acylsphingosine amidohydrolase 1)
- ASAH2 (N-acylsphingosine amidohydrolase 2)
- ASAH2B (N-acylsphingosine amidohydrolase 2B)
- B3GALT5 (beta-1,3-galactosyltransferase 5)
- B3GNT5 (UDP-GlcNAc:betaGal beta-1,3-N-acetylglucosaminyltransferase 5)
- CD1A (CD1a molecule)
- CD1B (CD1b molecule)
- CD1C (CD1c molecule)
- CD1D (CD1d molecule)
- CD1E (CD1e molecule)
- CERS1 (ceramide synthase 1)
- CERS5 (ceramide synthase 5)
- CERT1 (ceramide transporter 1)
- CPTP (ceramide-1-phosphate transfer protein)
- ENPP7 (ectonucleotide pyrophosphatase/phosphodiesterase 7)
- GALC (galactosylceramidase)
- GBA1 (glucosylceramidase beta 1)
- GBA2 (glucosylceramidase beta 2)
- GBGT1 (globoside alpha-1,3-N-acetylgalactosaminyltransferase 1 (FORS blood group))
- GLTP (glycolipid transfer protein)
- GLTPD2 (glycolipid transfer protein domain containing 2)
- GM2A (ganglioside GM2 activator)
- GPAA1 (glycosylphosphatidylinositol anchor attachment 1)
- KLRB1 (killer cell lectin like receptor B1)
- LBP (lipopolysaccharide binding protein)
- NPC2 (NPC intracellular cholesterol transporter 2)
- PIGA (phosphatidylinositol glycan anchor biosynthesis class A)
- PIGB (phosphatidylinositol glycan anchor biosynthesis class B)
- PIGC (phosphatidylinositol glycan anchor biosynthesis class C)
- PIGF (phosphatidylinositol glycan anchor biosynthesis class F)
- PIGG (phosphatidylinositol glycan anchor biosynthesis class G (EMM blood group))
- PIGH (phosphatidylinositol glycan anchor biosynthesis class H)
- PIGK (phosphatidylinositol glycan anchor biosynthesis class K)
- PIGL (phosphatidylinositol glycan anchor biosynthesis class L)
- PIGM (phosphatidylinositol glycan anchor biosynthesis class M)
- PIGN (phosphatidylinositol glycan anchor biosynthesis class N)
- PIGO (phosphatidylinositol glycan anchor biosynthesis class O)
- PIGP (phosphatidylinositol glycan anchor biosynthesis class P)
- PIGQ (phosphatidylinositol glycan anchor biosynthesis class Q)
- PIGS (phosphatidylinositol glycan anchor biosynthesis class S)
- PIGT (phosphatidylinositol glycan anchor biosynthesis class T)
- PIGU (phosphatidylinositol glycan anchor biosynthesis class U)
- PIGV (phosphatidylinositol glycan anchor biosynthesis class V)
- PIGW (phosphatidylinositol glycan anchor biosynthesis class W)
- PIGX (phosphatidylinositol glycan anchor biosynthesis class X)
- PIGY (phosphatidylinositol glycan anchor biosynthesis class Y)
- PIGZ (phosphatidylinositol glycan anchor biosynthesis class Z (Gwada blood group))
- PLEKHA8 (pleckstrin homology domain containing A8)
- PLEKHA8P1 (pleckstrin homology domain containing A8 pseudogene 1)
- SMPD1 (sphingomyelin phosphodiesterase 1)
- SMPD2 (sphingomyelin phosphodiesterase 2)
- SMPD3 (sphingomyelin phosphodiesterase 3)
- SMPD4 (sphingomyelin phosphodiesterase 4)
- UGCG (UDP-glucose ceramide glucosyltransferase)

Set: Tetrahexosylceramide (d18:1/22:0)
Link: http://www.hmdb.ca/metabolites/HMDB04963
